# multi-pass transmembrane protein insertion into ER membrane

Organism: Canis lupus familiaris
Source: Gene Ontology annotations
Aspect: biological process
Evidence codes: IBA biological aspect of ancestor; IDA direct assay; IEA electronic annotation

A process of protein insertion of multi-pass membrane proteins into the endoplasmic reticulum (ER) membrane. Insertion of multi-pass membrane proteins is mediated by the multi-pass translocon complex and takes place following membrane insertion of the first few transmembrane segments of proteins by the SEC61 complex to promote insertion of subsequent transmembrane regions.

Genes annotated directly (7):
- WDR83OS (WD repeat domain 83 opposite strand): involved in, IDA PMID:36261528; IEA
- TMCO1 (transmembrane and coiled-coil domains 1): involved in, IDA PMID:36261528; IEA
- CCDC47 (coiled-coil domain containing 47): involved in, IDA PMID:36261528; IBA; IEA
- RAB5IF (RAB5 interacting factor): involved in, IDA PMID:36261528
- LOC489992 (nodal modulator 1): involved in, IEA
- TMEM147 (transmembrane protein 147): involved in, IDA PMID:36261528; IEA
- NCLN (nicalin): involved in, IDA PMID:36261528; IEA

Identifier: GO:0160063
Parent terms: is a protein insertion into ER membrane
